GO term: regulation of GTPase activity
Species: Gallus gallus
Database: Gene Ontology annotations
Description: Any process that modulates the rate of GTP hydrolysis by a GTPase.
Identifier: GO:0043087
Parent terms: is a regulation of hydrolase activity
Child terms with annotated genes: positive regulation of GTPase activity (3); negative regulation of guanyl-nucleotide exchange factor activity (1)
Aspect: biological process
Evidence codes: ISS sequence or structural similarity

Genes annotated directly (3):
- BVES (blood vessel epicardial substance): involved in, ISS
- EPHA4 (EPH receptor A4): involved in, ISS
- NTRK2 (neurotrophic receptor tyrosine kinase 2): involved in, ISS

Further genes annotated to more specific terms (4):
- SDC4 (syndecan 4)
- THY1 (Thy-1 cell surface antigen)
- NTRK1 (neurotrophic receptor tyrosine kinase 1)
- RIPOR2 (RHO family interacting cell polarization regulator 2)
